Organism: Rattus norvegicus
Source: Gene Ontology annotations
Aspect: molecular function
Evidence codes: IBA biological aspect of ancestor; IEA electronic annotation; ISO sequence orthology; ISS sequence or structural similarity

Genes annotated directly (2):
- Alpl: enables, ISS; IEA; ISO
- Phospho1: enables, IBA; IEA; ISO

GO term: phosphoethanolamine phosphatase activity
Catalysis of the reaction: phosphoethanolamine + H2O = ethanolamine + phosphate.
Identifier: GO:0052732
Parent terms: is a phosphatase activity
